microRNA set: GCAACGA
Species: Homo sapiens
Database: miEAA, miRBase Seed family mature

microRNAs (1):
hsa-miR-891a-5p
